microRNA set: GO0034379 very low density lipoprotein particle assembly
Species: Homo sapiens
Database: miEAA, miRWalk GO mature

microRNAs (16):
hsa-miR-25-3p, hsa-miR-215-5p, hsa-miR-1303, hsa-miR-484, hsa-miR-124-3p, hsa-miR-183-5p, hsa-miR-26b-5p, hsa-miR-1301-3p, hsa-miR-16-5p, hsa-miR-500a-3p, hsa-miR-335-5p, hsa-miR-125b-5p, hsa-miR-193b-3p, hsa-miR-98-5p, hsa-miR-186-5p, hsa-miR-192-5p
